# Mlx (MAX-like protein X)

Organism: Mus musculus
Source: DoRothEA, low-confidence levels D and E
Confidence scale: A (highest, curated) to E (lowest, predicted from motifs or co-expression)

Confidence E, positive mode of regulation (1334):
Pgam5, Foxm1, Trappc8, Pudp, Gfm2, Dvl2, Npy1r, Yipf1, Idh1, Prdx3, Tbc1d2, Srrd, Ciao2a, Ints10, Rc3h2, Pfdn6, Mterf3, Stt3b, Mroh1, Ormdl2, Abitram, Copb1, 6030458C11Rik, Ssu72, Cebpg,
Snd1, Cnot8, Mgat1, Dctd, Xrcc5, Mavs, Rmp24, Rab3d, Slf1, Snrnp40, Clcn5, Med11, Psma7, Pnpo, Drg1, Txndc12, Vac14, Mgat4b, Pck2, Dusp1, Mrps22, Mtf1, Arf6, Rnf7, Zdhhc4,
Airim, Psmc5, Rab35, Tmem33, Ei24, Mpi, Actr1a, Kdm1b, Scamp3, Acot13, Eloa, Aimp2, Rpf1, Sir2l1, Ndufv3, Tsen2, Rabepk, Alg1, Mrpl39, Agtrap, Pdxdc1, Tsc2, Chchd3, Acaa1b, Mvk,
Lrr1, Ndfip2, Lypla1, Hdlbp, Cptp, Smap1, Cox16, Crls1, Hars1, Pdp2, Hexa, Atp5mc3, Comtd1, Ddx52, Ndufb5, Mettl13, Hadh, Copz1, Hadhb, Nup88, Derl2, Slc13a3, Cys1, Ndufab1, Lrrc8d,
Plekha7, Anp32a, Smtn, Terb1, Lsr, Tjp2, Gpatch3, Gba1, Ngly1, Rtca, Usp9x, Slc25a20, Slc52a2, Crat, Drc3, Timm50, Ehbp1l1, Tnip1, Tom1l2, Hnrnpf, Nxn, Acaa1a, Ppp2r5d, Pyroxd1, Ube2r2,
Morc2a, Ddx28, Tom1, Ciapin1, Alas1, Sco1, Cpt2, Tmem69, Odc1, Dph5, Mrpl4, Plekhj1, Psmd7, Acads, Suclg1, Ncstn, Cluh, Aifm1, Zfp622, Mff, Srsf9, Pik3cb, Slc35a3, Psma5, Ube2g1,
Eif2ak4, Sec23b, Prmt5, Atp6ap1, Elovl1, Apex2, Dhdds, Rmi1, Tox4, Mettl5, Mtif3, Tprn, Ric1, Pcgf1, Tor2a, Pcyt2, Ciao1, Twf1, Acaa2, Tnk1, Tprkb, Afg3l2, Rars1, Psmg3, Dbi,
Gdi2, Serac1, Dars2, Hipk2, Psmd8, Ndc1, Cisd2, Slc27a4, Dclk2, Dpysl3, Myd88, Atp6v1b2, Coa3, Phf5a, Dld, Mien1, Chka, Akr1b8, Eral1, Prorp, Nip7, Pcca, Slc25a11, Arpc1a, Rxra,
Polr2c, Acat3, Rnf220, Slc39a11, Rpn1, Pafah2, Slc35a2, Nme6, Tmc6, Mrpl34, Tada2b, Clp1, Dazap2, Oxa1l, Clptm1l, Prkcd, Ube2l3, Sec13, Abhd12, Echs1, Srp68, Gpn1, Ebna1bp2, Mrpl24, Mad2l1bp,
Mrps33, Park7, Riox2, Tfcp2l1, Pgpep1, Kdm4a, Naa50, Vapa, Dennd6a, Arpc5, Bri3, Mrps16, Cat, Mrpl9, Ranbp3, Pgp, Sptlc2, Pdss1, Cpxm2, Rnf123, Pa2g4, Mcmbp, Pheta1, Mplkip, Cinp,
Bpnt1, Cop1, Gng5, Commd9, Trub2, Dffa, Morc2b, Zdhhc16, Pigs, Decr1, Coq4, Slc25a24, Smug1, Crcp, Tmbim6, Snx12, Gskip, Mrm1, Lamp1, Atg16l1, Appl2, Tm9sf2, Top1, Gtf2h1, Ran,
Mrpl30, Snx11, Apex1, Supt4a, Pwp1, Tmx1, Por, Tpst2, Psmg2, Cyth3, Ndufaf1, Dera, Utp18, Tmem250, Sdhb, Usp28, Mrpl44, Vps26c, Filip1l, Hps5, Pcmt1, Kctd21, Slc25a1, Stx3, Gmps,
Pcdhga7, Blvrb, Tmem63b, Pld6, Taf12, Adipor1, Sirt1, Atp5f1c, Gchfr, H13, Iars2, Mcts1, Nup50l, Sar1b, Lyrm2, Dpp9, Pparg, Ndufb9, Tsr1, Rpa3, Echdc3, Ufsp1, Acad9, Pdcd2, Atp6v1d,
Smg5, Dnaja3, Alg3, Chp1, Sdad1, Polr2d, Tmem192, Fahd1, Tbca, Supv3l1, Hectd3, Atp6v1e1, Sdhd, Bcap31, Myg1, Lmtk2, Ergic1, Tmem60, Fut1, Idh3b, Atg4a, Mrpl3, Fer1l5, Snrpg, Zdhhc3,
Med18, Pex26, Hoxc5, Wipi1, Larp1, Echdc1, Ppp2r5a, Rabif, Rad23a, Tsg101, Daxx, Pigo, Rab7, Bri3bp, Zfy2, Il10rb, Polr2e, Plgrkt, Cep85, Qtrt1, Eif3m, Selenos, Snrpc, Mcur1, Cbx6,
Palb2, Mapk13, Timm17a, Ptafr, Anxa11, Gnl1, Trim11, Ak2, Cox7b, Mdh2, Rnpepl1, Nsdhl, Ik, Cnppd1, Mob3a, Coa8, Mgst1, Poldip2, Impa1, Usp32, Sppl2a, Etfa, Pfkfb2, Cops7a, Spryd7,
Wdr12, Zc3hc1, Nans, Pabpc4, Ndufs3, Sirt7, Imp4, Dlat, Atic, Coq9, Mrps2, Mpdu1, Clta, Polr2b, Tnpo3, Osbp, Avl9, Arhgef25, Oxnad1, Psma4, Got1, Ywhab, Ramac, Sec24c, Tbc1d14,
Utp4, Fh1, Bloc1s1, Csrp1, Spred3, Nsf, Wdr77, Kpna4, Uqcrc2, Tmem53, Slc38a12, Plaa, Pdhx, Ppia, Pip4k2c, Mrps10, Rgl1, Psmd14, Ergic3, Crispld1, Vps33a, BC024978, Fam32a, Timm22, Pkn1,
Cast, Camk1, Nmt1, Atp6v0b, Ankef1, Slc35b1, Mrps18c, Gsr, Asl, Rcan3, Mapkap1, Med19, Mrps15, Arel1, Eci2, Marf1, Txndc11, Hddc2, Trp53rka, Ubap2, Dcaf12, Abhd15, Hdac1, Rpp40, Mon1b,
Yipf3, Psmb5, Ccnt1, Acp2, Cops3, Rer1, Yipf5, Nudcd3, Hmbs, Nudt16l1, Mlycd, Yme1l1, Srpk1, Bnip3, Ppcs, Wdr55, Fastkd3, Ykt6, Slc66a1, Stx4a, Uqcc6, Psmd3, Ushbp1, Rnf4, Gpr180,
Plpbp, Ugp2, Mycbp, Mpv17l2, Ccnq, Celf6, Eif4b, Acsl5, Copg1, Mtg1, Gtf3a, Sgo1, Chpt1, Atp5pd, Aurkaip1, Prelid3b, Dhx16, Arpc3, Cyb5r1, Ube4b, Sqor, Mphosph10, Ttc39a, Sfxn4, Nit1,
Keap1, Dhx32, Hdac5, Nars1, Adipor2, Dctn2, Jkampl, Gart, Coro2a, Kcnu1, Pcna, Tmem106c, Snapc5, Harbi1, Ptrh2, Coa4, Spata2, Pars2, Strbp, Heatr3, Gfod2, Rap1gds1, Xtbd1, Noc2l, Gtf2e2,
Mars2, Prkag1, Pllp, Mrpl27, Thumpd3, Brcc3, Timm29, Aar2, Taldo1, Trmt10c, Dctn4, Usp5, Wdr81, Slc25a5, Glyr1, Polr3c, Sec11a, Rtf2, Eif2ak1, Asnsd1, Asb2, Ltap1, Rpn2, Snu13, Cacna2d4,
Chchd4, Rbm47, Gns, Timmdc1, Fhdc1, Slamf8, Ap1b1, Tor1a, Pdlim7, Eftud2, Taco1, Slc67a2, Tfg, Knstrn, Frmd4a, Med31, Erlin1, Mrpl22, Naglu, Slc35d2, Mrpl46, Nop56, Rhno1, Acot4, Mmadhc,
Immt, Haus2, Faf1, Itpa, Tmem223, Stat5a, Ssna1, Me2, Fmn1, Zfy1, Mtif2, Aprt, Pgm1, Zbed4, Spg21, Acvr1b, Opn3, Nudt15, Faim, Clic1, Ptpn18, Polr3b, Tulp3, Cpsf3, Wsb2,
Mapkapk3, Nhsl3, Eif3k, 1700123O20Rik, Pcbp1, Golga7, E2f4, Ncapd3, Uqcrh, Gmnn, Slc35a4, Usp10, Mtm1, Alox8, Tmem126a, Pank4, Arfgap2, Usb1, Prdx6, Plekhb2, Hint1, Lactb2, Gucd1, Dkc1, Ascc2,
Gys1, Pias4, Brms1, Utp11, Ash2l, Tnpo2, Tbrg4, Bhlhe40, Ube2b, Atp5f1b, Slc50a1, Ppp5c, Mthfd1, B4galt4, Hdhd5, Scpep1, Kdg4, Btf3l4, Tmco1, Ilf3, Pctp, Pus3, Hnrnpab, AW549877, Uqcrfs1,
Ttc38, Cebpa, Nkiras2, 2310061I04Rik, Kbtbd4, Glb1, Rtraf, Fam219b, Hacl2, Kctd5, Polr1b, Hax1, Cdc123, Tada1, Gale, Pld3, Kars1, Vrk3, Tufm, Dph3, Pccb, Atg3, Lpcat3, Ntaq1, Ptbp1,
Timm21, Rpia, Mrpl47, Mrps18b, Cct5, Taf8, Cmbl, Hps6, Cdk16, Gltp, Fbxw5, Kdm4c, Rpp38, Hgh1, Psmg1, Sdhc, Naa20, Raver1, Agpat3, Cyc1, Wrnip1, Csl, Bckdha, Sec61a1, Uqcrc1,
Dnajc1, Mrpl35, Tmem127, Pdcd10, Ubl4a, Timeless, Mrps7, Cep76, Lats2, B4galnt3, Rrp36, Ppp1r12a, Chac2, Ptk2b, Grpel1, Ung, Fdx2, Pdcd6, Clptm1, Hk2, Slc25a38, Timm8a1, Tinf2, Dolpp1, Spocd1,
Trappc3, Chaf1a, Rnf157, Dnaja2, Ctnna3, Derl1, Hmox2, Smim3, Cln3, Dchs2, Sephs2, Dnajc5, Naprt, Eif3d, Dhrs7b, Rprd1b, Pter, Mkks, Pgk1, Zfp512, Rab5a, Mrs2, Emc8, Nfu1, Actr8,
Timm23, Plpp6, Gps1, AU015836, Ddx1, Fam117a, Gclc, Gon7, Sgpl1, Dsg2, Mrpl45, Mrpl19, Mtres1, Rae1, Gpr157, Lamtor1, Vdac2, Ppp1r11, Rpl7l1, Gfer, Zmynd12, Atxn7l3, Aifm2, Atg9a, Jkamp,
Dnajb12, Serinc2, Ss18l2, Mrpl13, Nudt19, Fbxo45, Chmp4c, Napa, Psma6, Rpp25, Txnl1, Agpat5, Hsd17b4, Pgap6, Lcmt1, Slc37a1, Trim35, Prelid2, Grsf1, Aurka, Msrb1, Mrpl37, Alg5, Usp39, Kif3b,
Taf6l, Rita1, Chchd1, Bcl2l13, Psme3ip1, Smim20, Ptpmt1, Tmbim1, Mrm2, Exosc5, Yrdc, Eci1, Chic1, Nars2, Prdx6b, Slc31a2, Atp5f1a, Timcc, Tm9sf4, Pdxk, Pop7, Mrpl40, Umps, Abcf1, Dnaaf2,
Fastkd5, Smpd2, Cln6, C2, 1600012H06Rik, Kpnb1, Armcx4, Fam174c, Rplp2, Coa7, Ralb, Cyb561d2, Timm13, Phb1, Mpst, Dnajc16, C2cd2l, Vma12, E2f6, Bax, Micos13, Atp5pb, Ipo11, Psmd9, Tmed1,
Jagn1, Atp6v0d1, Ccar1, Ftsj3, Efl1, Dync1li1, Imp3, Wnt9a, Hddc3, Smcr8, Osgep, Oxsm, Ndufaf4, Ttll12, Gnptg, Vti1b, Hacl1, Txndc9, Acox1, Rmc1, Fam120a, D17H6S53E, Arid5a, Vdac1, Asah1,
Psen1, Cyb5b, Tet3, Trmt6, Lyset, Ppp6c, Rassf2, Rtcb, Hacd2, Zdhhc12, Kif13b, Nop10, Aph1a, Ptdss1, Nipa2, Nln, Gpatch11, Eprs1, Nfs1, Picalm, Psmb7, Fdx1, Araf, Mrpl15, Zdhhc7,
Prep, Tsfm, Puf60, Rpusd4, Pls1, Fbh1, Ubap2l, Dad1, Ube3c, Tfb2m, Ube2q1, Glrx, Larp4b, Tfip11, Erp44, Slc35c1, Gtf2f1, Dnajc11, Htatip2, Sema4c, St3gal1, Fuca2, Hebp2, Nudt5, Scamp2,
Pop4, 2310022A10Rik, Glrx3, Mrps5, Ddost, Nabp2, Nadk, Tmem164, Coa6, Rrs1, Smim15, Dctpp1, Slc4a1ap, Dap3, Apmap, Atp6v1a, Adsl, Stk16, Eif2a, Psme3, Mrps28, Acss2, Sdf4, Riok1, Pdha1,
Ghitm, Ndufa8, Mcat, Abhd5, Neu1, Aff4, Lamtor5, Cct8, Ddrgk1, Metap1, Csnk2a1, Tmem183a, Fah, Med28, Tmem186, Atp1a1, Pmm1, Flvcr2, Acat2, Polr3k, Rmdn3, Stn1, Kcmf1, Smpdl3a, Cct3,
Ccnd3, C1qtnf3, Cct4, Ehhadh, Wdr45, Gle1, Stoml2, Ogdhl, Retsat, Tdg, Proser1, Aco1, Dlst, Pcx, Usp11, Shmt2, Grpel2, Sdha, Slc39a9, Lypla2, Tmem102, Abcf3, Slc36a1, Znhit3, Trp53rkb,
Ssrp1, Fxr2, Cnot11, Actl6a, Nop14, Ldhb, Mrps30, Shmt1, Homez, Atp6v0e, Ppp4c, Rgp1, Sphk2, Wdr62, Eif2b2, Slc25a13, Senp3, Llph, Mocs1, Os9, Slc35f6, Atp1b1, Tmem59, Rspry1, Eme1,
Phf3, Idh3g, Snx17, Prkra, Pex11a, Nup50, Spr, Gramd4, Ywhae, Nup37, Fuca1, Slc38a7, Ctsd, Ociad2, Csrp2, Samm50, Psmc2, Tti2, Dnm2, Mthfsl, Myh14, Cers2, Rcc1, Ddt, Lonp2,
Acbd5, Ass1, Pgd, Get3, Hccs, Mrps17, Chchd7, Cpm, Ppp1r8, Efhb, Krt18, Bfar, Lsm14b, Yipf2, Galnt7, Gde1, Dcxr, Mbd2, Tmx2, Ndufa6, Men1, Mettl9, Fkbp15, Supt16, Vps25,
Prkcz, Tmlhe, Ppara, Crb3, Gpn3, Eci3, Noa1, Arhgef19, Gtpbp8, Edem2, Zdhhc5, Snap29, Prkg1, Cldn23, Ece2, Slc7a7, Isca2, Mrps35, Tsr3, Stard7, Atg4a-ps, Gcdh, Stx12, Dpp3, Cndp2,
Cog2, Akr1b7, Psmd4, Bag6, Ints14, Snapin, Cisd3, Pet117, Mthfs, Mrps11, Mapk3, Med8, Hapstr1, Lsm1, Mcoln1, Crmp1, Rida, Eef2kmt, Lnx2, Zmynd19, Hexb, Gpx1, Tpmt, Hadha, Ttc1,
Ccdc43, Zbtb7b, Dhps, Ppp1r12b, Mrpl36, Lactb, Tkt, Tmem147, Tecpr1, Prkab1, Tubgcp4, Tmem120a, Erp29, Slc25a15, Serbp1, Lonp1, Sae1, Snrpa, Jtb, Ppp1ca, Snrpe, Mrps9, Nudt22, Nubp1, Coro1b,
Ube2d1, Eif4e2, Rnf41, Aven, Zzef1, Flii, Wwc1, Akr1b10, Fitm2, Fabp9, Fmr1, Spcs1, Vta1, Grina, Dmac2, Tmem9b, Smarcd2, Mipep, Snf8, Aco2, Fndc3a, Esrra, Farsa, Zfp292, Cdkl3,
Fdps, Mccc2, Scap, Arfgef2, Pdlim3, Atp6v1h, Rsl1d1, Slc31a1, Dcun1d5, Sub1, Mrps27, Dlg3, Cct6a, Hsd17b10, Cep20, Relb, Akr1a1, Apeh, Lrrc47, Sf3b3, Dhcr24, Prdx4, Lsm12, Rpusd3, Rpap1,
Vamp8, Rell2, Faiml, Vdac3, Dennd2d, Qrsl1, Mrps12, Mios, Pdpk1, Ptpn3, Gnb2, Zfp335, Commd4, Pex19, Cox10, Rps6ka1, Nob1, Lzts2, Washc2, Dnase1l1, Elp3, Ogdh, Coasy, Coq2, Psmd13,
Iqgap2, Dcaf11, Tomm40, Fam222b, Slc37a4, Rabggta, Sac3d1, Nthl1, Irak1, Tomm22, Slc61a1, Leo1, Tmem11, Cct7, Casp7, Mrps23, Macroh2a1, Pi4k2b, Cs, Tgfb2, Galk2, Ddx54, Hnrnpk, Mpc1, Psmd1,
Lypd1, Bckdk, Mmut, Pdgfb, Hsd17b11, Tspan14, Ap1m1, Tars1, Kat5, Txndc17, BC005624, Clpp, Tyw2, Eif4ebp1, C1qbp, Marchf8, Eif3i, Abracl, Tax1bp1, Ndufa9, Mtch2, Emc3, Eif2s1, Tst, Nherf1,
Tmem179b, Bcat2, Nif3l1, Slc35f2, Ahcy, Baz1a, Slc29a2, Sft2d1, Diaph1, Abcb7, Ube2a, Tgfa, Gtf3c6, Mtfp1, Slc25a3, Tor4a, Cmas, Bora, Aacs, Gcnt1, Cstb, Tmem258, Rragb, Scyl1, Mrps34,
Mrpl58, Mocos, Letm1, Arcn1, Zw10, Tubg1, Cstf2, Flad1, Yars2
